Gene list: PMC7851123 F1
Species: Homo sapiens
Database: Enrichr library PFOCR Pathways 2023
Study: PMC7851123
Set type: genes read from a pathway figure of a published paper
Resource: https://pfocr.wikipathways.org/

Genes (16):
MLH1, FANCD2, CHEK2, BLM, FANCI, CHEK1, PALB2, XRCC1, NBN, ATR, RAD51, PMS2, MRE11, ATM, XPA, ERCC1
